ubiquitin protein ligase activity (GO:0061630)
Caenorhabditis elegans, WormEnrichr library GO Molecular Function GeneRIF Predicted zscore

Set type: genes predicted for the term from their co-expression with genes already linked to it

Genes (200):
ZK688.5, dnj-5, tmem-131, prp-8, wago-1, npp-3, vab-1, T11G6.5, kin-18, gex-3, ifet-1, ani-1, meg-2, lex-1, plk-1, lin-36, maco-1, patr-1, zyg-11, usip-1, taf-6.2, gsox-1, unc-40, sin-3, sel-5,
depd-5, mex-5, ttc-17, pold-1, ssl-1, mes-4, K09E3.7, par-4, npp-14, dog-1, mip-2, snpc-4, F26G1.1, ulp-2, K12D12.5, npp-21, C50E3.5, pqn-20, him-1, dock-11, wee-1.3, athp-1, ppm-1.D, clk-2, srgp-1,
ccr-4, brf-1, npp-10, F46B6.5, gls-1, D1044.6, picc-1, mes-1, hrde-1, nfi-1, tbcd-1, Y56A3A.16, hrpu-1, hira-1, rict-1, lat-1, kin-4, F23D12.2, hsr-9, glp-1, scc-1, zyg-9, gldi-3, npp-7, F45F2.10,
sur-2, let-711, F12F6.1, crml-1, Y77E11A.7, phf-10, ama-1, pqe-1, lag-1, hmp-2, mtm-3, npp-8, spn-4, B0511.12, cbd-1, T24B8.7, rrf-3, mex-1, Y48G1C.8, larp-5, lin-13, C32D5.10, ztf-20, sas-1, athp-2,
pqn-87, ced-3, gld-4, W04A8.6, tim-1, C50F2.2, smc-4, sumv-1, F56C9.10, ints-1, mrp-4, gld-3, smc-3, npp-6, orc-1, dpy-28, meg-1, rga-3, dna-2, R10E4.11, xpo-1, cmtr-1, pis-1, rif-1.1, pig-1,
zif-1, nos-1, cnk-1, rmh-1, nmy-2, emb-5, apr-1, rcor-1, attf-3, jmjd-2, pole-1, egg-3, F54B3.1, trcs-2, R119.1, gon-4, tbc-2, imb-2, mre-11, mel-28, sqv-5, pqn-59, cip-2A, tlk-1, ubr-5,
apc-17, mcd-1, dgk-4, swsn-7, isw-1, wnk-1, top-2, T16G12.6, gldr-2, ZK524.4, icp-1, sup-17, nefr-1, pgap-1, puf-5, pup-2, arid-1, let-765, tra-2, met-2, scc-2, npp-9, scc-3, mask-1, Y24F12A.1,
F41H10.3, gla-3, snrp-200, bltp-2, mcm-2, aka-1, smc-6, spr-5, rbr-2, F31F6.2, ptc-1, citk-2, mrck-1, dcap-2, rig-4, ints-2, gon-14, trr-1, C50B6.3, hcp-1, unc-71, F13B12.6, Y50D7A.8, atm-1, par-3
